Disease: otitis externa
Species: Xenopus laevis
Database: Alliance of Genome Resources disease annotations
Description: An external ear disease that involves inflammation of the outer ear and ear canal. It can be caused by active bacterial or fungal infections.
Identifier: DOID:9463
Synonyms: external otitides; external otitis; swimmer's ear
Parent terms: is a external ear disease; is a Otitis
Evidence codes: IEA electronic annotation

Associated genes (4):
- crp.2.L (C-reactive protein, pentraxin-related, gene 2 L homeolog): marker via orthology, IEA based on CRP (Hsa)
- crp.2.S (C-reactive protein, pentraxin-related, gene 2 S homeolog): marker via orthology, IEA based on CRP (Hsa)
- crp.4.L (C-reactive protein, pentraxin-related, gene 4 L homeolog): marker via orthology, IEA based on CRP (Hsa)
- crp.L (C-reactive protein, pentraxin-related L homeolog): marker via orthology, IEA based on CRP (Hsa)
